PDE4-IN-24
Homo sapiens, Probes & Drugs

Targets (5):
- PDE4A (phosphodiesterase 4A): biochemical pActivity 8.15
- KCNH2 (potassium voltage-gated channel subfamily H member 2): cellular pActivity 4.94
- PDE4C (phosphodiesterase 4C): biochemical pActivity 6.96
- PDE4B (phosphodiesterase 4B): biochemical pActivity 8.6
- PDE4D (phosphodiesterase 4D): biochemical pActivity 9.24
